taste bud
Danio rerio, Alliance of Genome Resources curated wild-type expression

Pear or onion-shaped intraepithelial sensory endorgans. They sit on a small dermal papilla and consist of modified epithelial cells of different types.  The taste buds are located in the mouth, in the oropharyngeal cavity, on the head and on the  barbels.  They are innervated by either the facial (VII), the glossopharyngeal (IX), or the vagal (X) cranial nerve.

Identifier: ZFA:0001074
Synonyms: taste buds
Parent terms: is a multi-tissue structure; part of gustatory system
Aspect: zebrafish anatomy

Genes expressed here (22):
- rltgr (RAMP-like triterpene glycoside receptor): (Larval:Days 7-13, immunohistochemistry) PMID:29044184
- gnai2b (G protein subunit alpha i2b): (Adult, RNA in situ) PMID:21452212
- calb2b (calbindin 2b): (Adult, immunohistochemistry) PMID:17618610
- gnai1 (G protein subunit alpha i1): (Adult, RNA in situ) PMID:21452212
- piezo2b (piezo-type mechanosensitive ion channel component 2b): (Adult, immunohistochemistry) PMID:39000511
- gnaia (guanine nucleotide binding protein (G protein), alpha inhibiting activity polypeptide a): (Adult, RNA in situ) PMID:21452212; (Adult, RNA in situ) PMID:21242316
- mir141 (microRNA 141): (Larval:Protruding-mouth, RNA in situ) PMID:25036163
- gna14 (G protein subunit alpha 14): (Adult, RNA in situ) PMID:21452212
- gna14a (G protein subunit alpha 14a): (Adult, RNA in situ) PMID:21242316; (Adult, RNA in situ) PMID:21452212
- cd36 (CD36 molecule (CD36 blood group)): (Adult, RNA in situ) PMID:28939428
- trpm5 (transient receptor potential cation channel, subfamily M, member 5): (Adult, RNA in situ) PMID:17885593; (Juvenile:Days 45-89, RNA in situ) PMID:17885593
- gnaq (G protein subunit alpha q): (Adult, RNA in situ) PMID:21452212
- gnai2a (G protein subunit alpha i2a): (Adult, RNA in situ) PMID:21452212
- piezo1 (piezo type mechanosensitive ion channel component 1 (Er blood group)): (Adult, immunohistochemistry) PMID:39000511
- trpv4 (transient receptor potential cation channel, subfamily V, member 4): (Adult, immunohistochemistry) PMID:21678526
- gna11a (G protein subunit alpha 11a): (Adult, RNA in situ) PMID:21452212
- tas2r202 (taste receptor, type 2, member 202): (Adult, RNA in situ) PMID:17522303
- mir200a (microRNA 200a): (Larval:Protruding-mouth, RNA in situ) PMID:17711588; (Larval:Day 5, RNA in situ) PMID:15919954; 1 more
- gna11b (G protein subunit alpha 11b): (Adult, RNA in situ) PMID:21452212
- plcb2 (phospholipase C, beta 2): (Adult, RNA in situ) PMID:16274966; (Adult, RNA in situ) PMID:17522303
- kcnn1b (potassium calcium-activated channel subfamily N member 1b): (Adult, immunohistochemistry) PMID:24060674
- gnai3 (G protein subunit alpha i3): (Adult, RNA in situ) PMID:21452212
